Gene list: colonic neoplasms; microsatellite instability
Species: Homo sapiens
Database: Harmonizome dataset GAD Gene-Disease Associations
Description: disease cluster belonging to disease group cancer (Genetic Association Database)
Set type: disease
Association: gene-disease associations curated from genetic association studies
Measurement: genetic association by data aggregation from genome-wide association and other genetic association studies

Genes (29):
- IGFBP3 (insulin like growth factor binding protein 3)
- IRS1 (insulin receptor substrate 1)
- GSTM1 (glutathione S-transferase mu 1)
- APOE (apolipoprotein E)
- GADD45A (growth arrest and DNA damage inducible alpha)
- ESR2 (estrogen receptor 2)
- KRAS (KRas proto-oncogene, GTPase)
- EPHX1 (epoxide hydrolase 1)
- TCF7L2 (transcription factor 7 like 2)
- NAT2 (N-acetyltransferase 2)
- VDR (vitamin D receptor)
- BRAF (B-Raf proto-oncogene, serine/threonine kinase)
- LEP (leptin)
- LEPR (leptin receptor)
- MC4R (melanocortin 4 receptor)
- MLH1 (mutL homolog 1)
- GHRL (ghrelin and obestatin prepropeptide)
- PPARG (peroxisome proliferator activated receptor gamma)
- CYP2C9 (cytochrome P450 family 2 subfamily C member 9)
- AR (androgen receptor)
- APC (APC regulator of Wnt signaling pathway)
- POMC (proopiomelanocortin)
- CYP1A1 (cytochrome P450 family 1 subfamily A member 1)
- IGF1 (insulin like growth factor 1)
- ESR1 (estrogen receptor 1)
- IL6 (interleukin 6)
- IRS2 (insulin receptor substrate 2)
- UGT1A6 (UDP glucuronosyltransferase family 1 member A6)
- IGF1R (insulin like growth factor 1 receptor)
